Gene set: germline stem cell asymmetric division (GO:0098728)
Species: Drosophila melanogaster
Database: FlyEnrichr library GO Biological Process 2018
Set type: genes annotated to a Gene Ontology biological process

Genes (22):
ALiX, asp, aurB, bam, chico, dally, eff, egg, eIF4A, InR, l(2)gd1, loqs, mad2, Mps1, Mgtor, Ote, pelo, piwi, shrb, Su(var)3-9, twin, wcd
